Organism: Homo sapiens
Source: Probes & Drugs

Targets (25):
- ACAD8 (acyl-CoA dehydrogenase family member 8): inhibitor; biochemical pActivity 5.92
- ADCK1 (aarF domain containing kinase 1): inhibitor; biochemical pActivity 5.84
- AKT1 (AKT serine/threonine kinase 1): inhibitor; biochemical pActivity 5.78
- AKT2 (AKT serine/threonine kinase 2): inhibitor; biochemical pActivity 5.94
- BMPR1B (bone morphogenetic protein receptor type 1B): inhibitor; biochemical pActivity 6.58
- CDK17 (cyclin dependent kinase 17): inhibitor; biochemical pActivity 5.63
- CDK4 (cyclin dependent kinase 4): inhibitor; biochemical pActivity 5.71
- CSNK1A1 (casein kinase 1 alpha 1): inhibitor; biochemical pActivity 5.72
- GRK2 (G protein-coupled receptor kinase 2): inhibitor; biochemical pActivity 5.68
- GSK3B (glycogen synthase kinase 3 beta): biochemical pActivity 5.9
- HCK (HCK proto-oncogene, Src family tyrosine kinase): inhibitor; biochemical pActivity 5.82
- ILK (integrin linked kinase): inhibitor; biochemical pActivity 6.16
- LYN (LYN proto-oncogene, Src family tyrosine kinase): inhibitor; biochemical pActivity 5.87
- MAP2K1 (mitogen-activated protein kinase kinase 1): inhibitor; biochemical pActivity 6.86
- MAP2K2 (mitogen-activated protein kinase kinase 2): inhibitor; biochemical pActivity 5.9
- NNT (nicotinamide nucleotide transhydrogenase): inhibitor; biochemical pActivity 6.88
- NQO1 (NAD(P)H quinone dehydrogenase 1): inhibitor; biochemical pActivity 5.98
- PIM2 (Pim-2 proto-oncogene, serine/threonine kinase): inhibitor; biochemical pActivity 5.68
- PRKAG1 (protein kinase AMP-activated non-catalytic subunit gamma 1): inhibitor; biochemical pActivity 5.88
- PRKAG2 (protein kinase AMP-activated non-catalytic subunit gamma 2): inhibitor; biochemical pActivity 6.17
- PYGL (glycogen phosphorylase L): inhibitor; biochemical pActivity 5.75
- RIOK2 (RIO kinase 2): inhibitor; biochemical pActivity 5.81
- STK3 (serine/threonine kinase 3): inhibitor; biochemical pActivity 5.64
- SYK (spleen associated tyrosine kinase): inhibitor; biochemical pActivity 5.64
- VDAC3 (voltage dependent anion channel 3): inhibitor; biochemical pActivity 6.0

Compound: GW829055X
